carnitine O-palmitoyltransferase activity
Drosophila melanogaster, Gene Ontology annotations

Catalysis of the reaction: palmitoyl-CoA + L-carnitine = CoA + L-palmitoylcarnitine.

Identifier: GO:0004095
Parent terms: is a carnitine O-acyltransferase activity; is a O-palmitoyltransferase activity
Aspect: molecular function
Evidence codes: IBA biological aspect of ancestor; IDA direct assay; IEA electronic annotation; ISS sequence or structural similarity; TAS traceable author statement

Genes annotated directly (2):
- CPT2 (Carnitine palmitoyltransferase 2): enables, IEA; ISS; IBA
- whd (withered): enables, TAS PMID:18521119; IDA PMID:20061394; IEA; IBA
